Organism: Danio rerio
Source: FishEnrichr library GO Molecular Function 2018
Set type: genes annotated to a Gene Ontology molecular function

Genes (40):
- smpdl3b (sphingomyelin phosphodiesterase acid like 3B)
- pdxp (pyridoxal (pyridoxine, vitamin B6) phosphatase)
- plppr5a (phospholipid phosphatase related 5a)
- mppe1 (metallophosphoesterase 1)
- plpp1a (phospholipid phosphatase 1a)
- dusp6 (dual specificity phosphatase 6)
- ppap2d (phosphatidic acid phosphatase type 2D)
- si:ch211-141o9
- plpp2b (phospholipid phosphatase 2b)
- plppr4a (phospholipid phosphatase related 4a)
- smpdl3a (sphingomyelin phosphodiesterase acid like 3A)
- LOC794598
- plpp4 (phospholipid phosphatase 4)
- plpp2a (phospholipid phosphatase 2a)
- enpp2 (ectonucleotide pyrophosphatase/phosphodiesterase 2)
- plpp5 (phospholipid phosphatase 5)
- plppr2a (phospholipid phosphatase related 2a)
- ubash3bb (ubiquitin associated and SH3 domain containing Bb)
- hdhd2 (haloacid dehalogenase like hydrolase domain containing 2)
- lhpp (phospholysine phosphohistidine inorganic pyrophosphate phosphatase)
- plppr2b (phospholipid phosphatase related 2b)
- timm50 (translocase of inner mitochondrial membrane 50 homolog (S. cerevisiae))
- plpp3 (phospholipid phosphatase 3)
- psph (phosphoserine phosphatase)
- ubash3ba (ubiquitin associated and SH3 domain containing Ba)
- pxylp1 (2-phosphoxylose phosphatase 1)
- phospho1 (phosphoethanolamine/phosphocholine phosphatase 1)
- sacm1lb (SAC1 like phosphatidylinositide phosphatase b)
- sacm1la (SAC1 like phosphatidylinositide phosphatase a)
- ptpn11a (protein tyrosine phosphatase non-receptor type 11a)
- pudp (pseudouridine 5'-phosphatase)
- plppr3a (phospholipid phosphatase related 3a)
- nt5c3a (5'-nucleotidase, cytosolic IIIA)
- pgp (phosphoglycolate phosphatase)
- smpd1 (sphingomyelin phosphodiesterase 1)
- plppr1 (phospholipid phosphatase related 1)
- ptpn11b (protein tyrosine phosphatase non-receptor type 11b)
- plppr5b (phospholipid phosphatase related 5b)
- phospho2 (phosphatase, orphan 2)
- plppr3b (phospholipid phosphatase related 3b)

Set: phosphoric ester hydrolase activity (GO:0042578)
